PIP2(18:1(11Z)/20:3(8Z,11Z,14Z))
Homo sapiens, Harmonizome dataset HMDB Metabolites of Enzymes

Link: http://www.hmdb.ca/metabolites/HMDB10082
Set type: metabolite
Association: protein-metabolite associations by manual literature curation
Measurement: association by literature curation

Genes (80):
PLSCR5, PLCB4, ATP9A, PLSCR3, PLCG1, ATP10D, ATP8B2, PIK3CG, PLCE1, PLCZ1, PIK3CA, PIGX, PLCB1, PLCH1, PITPNB, ATP8A1, PIGS, PLCXD2, PLTP, ATP8B3, TPTE2, PIGA, PIGT, ATP8B4, ASAP1,
PTEN, PLSCR1, PLCD4, PIGC, PLCG2, PLSCR2, PLCXD3, ATP8A2, PIGV, PLCD1, PLA1A, PIGY, PIGO, PITPNM1, PLCXD1, ACAP1, PREX1, PIGZ, PLCH2, PLEKHA8, PIGL, PIGN, ATP8B1, PTDSS2, PITPNM3,
PIGQ, ATP10A, PLCB3, PIK3CD, PIGM, INPP5D, PIGG, PTDSS1, PIP4P1, PLSCR4, PLCB2, CAVIN2, PIP4P2, PISD, PITPNM2, PITPNC1, PITPNA, PIGH, ATP10B, PIGU, PIGF, ATP11B, ATP11A, PIK3CB, PIK3C3,
PIGW, PLCD3, ATP11C, PIGB, INPPL1
